Hypermelanotic macule
Homo sapiens, Enrichr library DisGeNET

Set type: genes associated with a disease
Resource: https://www.disgenet.org

Genes (48):
ABCB6, ABCC6, ACP5, ACTB, ATP2A2, C1R, C1S, CPOX, CTC1, CYBA, CYBB, DDB2, DKC1, ERCC2, ERCC3, ERCC4, ERCC5, GJA1, GJB3, GJB4, GNAQ, INSR, KDSR, KIT, MLH1,
MMP2, MSH2, MSH6, MVK, NCF1, NCF2, NCF4, NHP2, NOP10, PARN, PIK3CA, PMS2, RTEL1, SMARCAL1, ST3GAL5, STK11, TERC, TERT, TINF2, USB1, WRAP53, XPA, XPC
